GO term: Pwp2p-containing subcomplex of 90S preribosome
Species: Drosophila melanogaster
Database: Gene Ontology annotations
Description: A protein complex that forms a subcomplex of the 90S preribosome and can interact directly with the 5' External Transcribed Spacer (ETS) of the full length pre-rRNA transcript. In S. cerevisiae, it sediments at 25-30 S and is composed of Pwp2p, Dip2p, Utp21p, Utp13p, Utp18p, and Utp6p.
Identifier: GO:0034388
Synonyms: 25-30 S subcomplex of 90S preribosome; UTP-B complex
Parent terms: is a nuclear protein-containing complex; part of nucleolus; part of 90S preribosome
Aspect: cellular component
Evidence codes: IBA biological aspect of ancestor

Genes annotated directly: part of, IBA (5):
CG12325 wcd CG9799 CG8064 CG7246
